Compound: PMID21692504C8
Species: Homo sapiens
Database: Probes & Drugs

Targets (5):
- ALDH1A1 (aldehyde dehydrogenase 1 family member A1): biochemical pActivity 4.55
- HIF1A (hypoxia inducible factor 1 subunit alpha): biochemical pActivity 5.0
- HPGD (15-hydroxyprostaglandin dehydrogenase): biochemical pActivity 4.5
- KDM4E (lysine demethylase 4E): biochemical pActivity 4.55
- PREPL (prolyl endopeptidase like): inhibitor; biochemical pActivity 5.22
